Organism: Homo sapiens
Source: ChEA3 tissue library, skin
Content: genes co-expressed with the factor in samples of this tissue

Co-expressed genes (300):
SCUBE1, PCNX2, SULT1A1, HMGN1P14, LRRC37A, CDKL1, LLNLF-187D8.1, RPS3AP46, PCDHB1, SLC25A48, EFR3B, CELF5, ZNF66, PPM1N, GBP1P1, GDPGP1, TRIM72, CD3G, RP4-569D19.5, GCM1, LRRC4C, EMX2, ZNF333, GPR35, CTC1,
DPP6, CNKSR2, RPS2P45, HTATSF1P1, LMO3, MYO3B, C16orf54, OPRK1, FOXB1, ADRB1, SUZ12P1, MMACHC, HES7, ARHGAP44, PPIL6, CELF4, KLLN, MTHFD2P1, MIR9-1HG, NIFKP4, PGBD4, FAM110D, RP11-93O17.2, PPARA, ZNF268,
AC091493.1, CFAP157, BCDIN3D, RPGRIP1, USF1, TBR1, AMER3, TRIM41, SYCP3, FBXL17, MIA2, ELAVL3, CACNA1E, ALG14, CACNA1A, RNASEH2B, RHD, HNF1B, DOK2, SYT12, RP5-994D16.11, HINT3, PDE11A, GRIA4, ABC7-42418200C9.1,
SLC60A2P1, TMC5, GNPTAB, PAK5, GPR85, LYPD4, RP11-451G4.2, RSRC1, SIAE, ZNF414, SERAC1, SFI1, MON1B, DAW1, SLC26A4, CNR2, AFMID, RP11-113I24.1, PDGFA, ZNF578, IL1RAPL1, ANKS4B, RP11-350G24.2, CSF2RA, PCDH17,
AC008686.1, MS4A10, SHOX, CCNC, UBTFL9, PCSK6, ZNF688, CRB1, PTGIR, GPLD1, RP5-928E24.4, NOL4, STAG2, ZSWIM1, RP11-43P5.1, CHST5, ZNF320, MYOG, ZNF397, CAMK2B, CTD-2062F14.2, KLHL30, GRM3, PCDHGB6, ZNF652,
U2AF1L4, STK31, GPATCH2, RP11-628J14.1, TFAP4, CNDP1, FGF18, RP11-820K3.2, KCNJ3, DCUN1D3, SYT14, ABCD4, FGF8, HIF3A, SENP2, PAK3, PIGX, PPIAL4G, PLCE1, MDGA2, RP1-34L19.1, DLX6, AC004386.4, ZBTB20, SIX3,
RSKR, FAM234B, NOX4, ZNF70, ATP8A2, MS4A2, ZNF200, NOVA1, BTBD7P1, PEAK3, ZC2HC1C, MARVELD3, ARID3A, RHOXF2B, METTL16, CACNA1D, H2BC26, PRCP, SLC3A1, INTS6, UBTFL11, ANKRD13D, ZNF280B, ARIH1, SPATA4,
CCNDBP1, STXBP4, GPR83, DCLRE1C, RP11-503N18.5, SLC2A4, STRIP2, KB-1980E6.2, KCNJ15, RAD54L2, AC083899.1, TIMM50, GS1-466O4.5, LA16C-4G1.4, SLITRK4, IDO2, SLC29A4, FMR1, RP11-154D6.2, SRSF4, RP11-429G17.2, GS1-466O4.3, CEP152, HAUS5, MOGAT3,
KCNMB1, RP11-1118M6.2, IGHVIII-47-1, FAM76A, TRBV22OR9-2, IGHVIII-11-1, AC097463.2, RP4-562D20.2, SLC66A2P1, FOXP2, RP11-331O9.2, RP5-837O21.8, CTC-281M20.3, TSPY24P, CRYGGP, RP11-473P24.2, KB-1582A10.2, XXBAC-B33L19.10, FAM184B, KRT18P53, RP11-317O24.3, MRPS18BP1, RP11-475F14.1, RP3-468B3.4, RP11-272G22.1,
IGHD3OR15-3A, IGHD3OR15-3B, SLC25A1P2, RP11-586K12.7, RP11-373F14.1, RAB12, USP9YP36, IGLVVII-41-1, RP11-363E6.1, IGLVI-42, RP11-27G13.5, GNG5P1, RP11-373F14.2, DASS-397D15.5, AC137527.2, RP11-390C19.1, DBET, RP1-207H1.2, RP11-598G2.1, RP11-5K16.3, RP11-413N13.1, RP11-44I10.5, RP11-726G23.8, UBDP1, RP11-192I24.1,
IGHVIII-26-1, AC126407.1, TRDJ1, RP4-655C5.7, RP11-536C10.22, CTD-3216D2.4, RP11-564H18.1, RAB9AP5, AC017019.1, IGHV3-50, RP11-5C23.4, AC006445.1, WI2-2221J1.1, AC137675.1, AC010518.2, AL133475.1, NUP210P2, IGHVII-46-1, GU182343.7, ELOCP12, ELOCP6, IGHVIII-25-1, IGLV3-31, LL22NC03-102D1.16, TRIM60P10Y,
IGHVIII-67-3, GU182353.5, RP11-529J17.5, RP11-5P18.11, IGHVIII-67-2, AC010518.3, AC008641.1, RP11-269M20.2, MIGA1, RP1-81D8.6, USP9YP16, USP9YP33, RP4-608O15.4, AC005176.3, IGHVIII-5-1, IGHVII-67-1, RP11-468N14.8, CTD-2057D4.2, RP11-1437A8.2, AC005042.1, AC006499.9, AC008622.1, AC009121.1, AC011380.1, AC012363.1

Transcription factor: ADNP (activity dependent neuroprotector homeobox)
